parkinsonism-dystonia, infantile
Homo sapiens, GenCC gene-disease validity submissions

Identifier: MONDO:0013150

Genes (2):
- SLC6A3 (solute carrier family 6 member 3): supportive (autosomal recessive, Orphanet)
- WARS2 (tryptophanyl tRNA synthetase 2, mitochondrial): supportive (autosomal recessive, Orphanet) PMID:31970218 PMID:34890876
